microRNA set: regulation of defense response to bacterium (GO:1900424)
Species: Homo sapiens
Database: miEAA, GO Annotations indirect mature

microRNAs (62):
- hsa-miR-367-5p
- hsa-miR-1229-3p
- hsa-miR-4639-5p
- hsa-miR-30a-3p
- hsa-miR-30d-3p
- hsa-miR-548aw
- hsa-miR-548aj-5p
- hsa-miR-1277-5p
- hsa-miR-27b-5p
- hsa-miR-607
- hsa-miR-6507-3p
- hsa-miR-497-3p
- hsa-miR-122-5p
- hsa-miR-1181
- hsa-miR-33a-5p
- hsa-miR-486-5p
- hsa-miR-649
- hsa-miR-7853-5p
- hsa-miR-9-5p
- hsa-miR-8485
- hsa-miR-561-3p
- hsa-miR-578
- hsa-miR-335-3p
- hsa-miR-548g-5p
- hsa-miR-4480
- hsa-miR-6882-3p
- hsa-miR-3671
- hsa-miR-5011-5p
- hsa-miR-208b-5p
- hsa-miR-22-3p
- hsa-miR-19a-3p
- hsa-miR-19b-3p
- hsa-miR-512-3p
- hsa-miR-30e-3p
- hsa-miR-34a-5p
- hsa-miR-223-5p
- hsa-miR-100-5p
- hsa-miR-152-3p
- hsa-let-7c-3p
- hsa-miR-190a-3p
- hsa-miR-548f-5p
- hsa-miR-431-5p
- hsa-miR-208a-5p
- hsa-miR-4517
- hsa-miR-1264
- hsa-miR-148a-3p
- hsa-miR-5195-5p
- hsa-miR-512-5p
- hsa-miR-526b-5p
- hsa-miR-548x-5p
- hsa-miR-148b-3p
- hsa-miR-218-5p
- hsa-miR-511-3p
- hsa-miR-556-5p
- hsa-miR-335-5p
- hsa-miR-577
- hsa-miR-6821-5p
- hsa-miR-4276
- hsa-miR-320a-3p
- hsa-miR-1468-3p
- hsa-miR-1-3p
- hsa-miR-105-5p
